# GOBP_GRANZYME_MEDIATED_PROGRAMMED_CELL_DEATH_SIGNALING_PATHWAY

Organism: Mus musculus
Source: MSigDB 2026.2.Mm, GO biological process

granzyme-mediated programmed cell death signaling pathway

Members (11):
- Bnip3 (BCL2/adenovirus E1B interacting protein 3)
- Gsdme (gasdermin E)
- Gzma (granzyme A)
- Gzmb (granzyme B)
- Gzmc (granzyme C)
- Gzmk (granzyme K)
- Lamp1 (lysosomal-associated membrane protein 1)
- Nkg7 (natural killer cell group 7 sequence)
- Prf1 (perforin 1 (pore forming protein))
- Srgn (serglycin)
- Ube4b (ubiquitination factor E4B)

Exact source: GO:0140507
